Organism: Homo sapiens
Source: Enrichr library Rummagene signatures
Set type: gene sets mined from supplementary tables of open-access papers
Resource: https://rummagene.com/

Labelled down (279):
ABHD8, ABI2, ABTB2, ABTB3, ACOT7, ACOT8, ACP6, ACTRT1, ADA, ADAP1, AEN, AGTRAP, AKR1B1, ALDH1A3, ALG3, ALKBH2, ANKRD54, ARAP3, ARHGEF19, ARMC7, ASNS, ATF4, ATP5MC2, ATP6V0E2, AVPI1,
B4GALT3, BATF, BCAT2, BCL2L12, BCL9L, BLCAP, BUD23, CABLES1, CAPG, CBX6, CCDC124, CCT3, CCT7, CDK2AP2, CDK5RAP1, CHST15, CIAO2B, CMTM7, CNIH4, CNNM3, COASY, COX7A2, COX7A2P2, CTSH, CTU2,
CXCL16, CYSRT1, DAD1, DCAF7, DCPS, DEDD2, DHCR24, DHRS13, DHX37, DIPK1B, DLST, EGFL7, ELF3, ELFN2, EMP1, ENTPD6, EPDR1, EPOP, ERF, ERP29, ETFB, F12, FAH, FAM174B, FASN,
FGD3, FGFR4, FKBP1A, FKBP1C, FKBPL, FLYWCH2, FOXF2, GADD45B, GALNT14, GAR1, GATA2, GATB, GEMIN4, GET4, GMDS, GPI, GPN2, GRB7, GTF3C5, HAUS7, HAX1, HBQ1, HDDC3, HDGF, HDHD5,
HOXC13, HSPB8, HSPBP1, HYAL3, IFNLR1, IL4R, IMP4, INSYN1, INTS11, ITGA5, ITPK1, ITPRIP, KHSRP, KIAA2013, KLHL29, KLRG2, LAMTOR4, LIPE, LIPG, LONP1, LSM2, LSM4, LSM7, MAPKAPK3, MEN1,
METRN, MICA, MICB, MID1IP1, MLST8, MOCOS, MOGS, MPRIP, MRM3, MRPL14, MRPL16, MRPL22, MRPL23, MRPL34, MRPL43, MTX1, MVD, NACC2, NANS, NCOR2, NDUFA7, NDUFAB1, NDUFC1, NDUFS7, NEURL1,
NEURL3, NME1-NME2, NME2, NME2P1, NOMO1, NOMO2, NOMO3, NOP10, NOP16, NOP2, NOSIP, NPTX1, NR1H3, NSDHL, NTHL1, NUBP2, NXT1, OGFOD3, P2RY6, PELP1, PFDN1, PGAM5, PIH1D1, PIM1, PKDCC,
PLAC8, PLEKHF1, PMPCA, POLA2, POLD1, POLE, POLR1C, POLR2F, POLR3K, POLRMT, PPIE, PPP1R26, PPP2R2C, PPT2, PROSER2, PSAT1, PSMB2, PTDSS2, QSOX2, RAB17, RAB35, RARRES1, RASSF5, RAVER1, RECQL4,
RHBDF2, RNASEH2A, RNF5, RNFT2, RPL12, RPL13A, RPL23A, RPP21, RPS26, RPS26P11, RPS7, RPS9, RRP7A, RRP7BP, RUVBL1, S100A14, SACK1A, SCAMP3, SDHAF1, SDHB, SGTA, SH2B3, SHPK, SIRPA, SLC25A23,
SLC30A3, SLC45A3, SLCO4A1, SLX1A, SLX1B, SLX9, SNRPA, SNRPG, SNRPGP15, SNU13, SOX15, ST3GAL1, ST3GAL4, STAP2, STOML2, SULT1A1, SULT1A2, SULT1A3, SULT1A4, SUSD3, SYNE4, SYTL3, SZRD1, TBC1D10B, TBL3,
TBX2, TICAM1, TIMM17B, TIMM44, TJAP1, TMEM11, TMEM125, TMEM40, TMEM9, TOMM22, TPRA1, TPST2, TRMT1, TSEN54, TSSC4, TTI2, TUBG1, UBALD1, UBALD2, UBQLN4, USF2, VGLL1, WDR18, WDR4, WRAP53,
ZNF282, ZNF296, ZNF488, ZNHIT1

Gene list: PMC3806867-pone.0077232.s004.xlsx-VENNTURE Gene List DOWN-5
Study: PMC3806867
